ATPase-coupled monoatomic cation transmembrane transporter activity
Aspergillus nidulans FGSC A4, Gene Ontology annotations

Enables the transfer of a solute or solutes from one side of a membrane to the other according to the reaction: ATP + H2O + cation(out) = ADP + phosphate + cation(in).

Identifier: GO:0019829
Synonyms: ATP-dependent cation transmembrane transporter activity; cation-transporting ATPase activity
Parent terms: is a monoatomic cation transmembrane transporter activity; is a active monoatomic ion transmembrane transporter activity; is a ATPase-coupled transmembrane transporter activity
Child terms with annotated genes: P-type calcium transporter activity (7); P-type proton-exporting transporter activity (4); P-type sodium transporter activity (3); P-type potassium transmembrane transporter activity (3); proton-transporting ATPase activity, rotational mechanism (18); P-type monovalent copper transporter activity (2)
Aspect: molecular function
Evidence codes: IEA electronic annotation

Genes annotated directly: enables, IEA (6):
ANIA_01628, ANIA_03117, ANIA_06642, ANIA_08864, ANIA_10982, ctpA

Further genes annotated to more specific terms (28):
- ANIA_02827 (uncharacterized protein)
- ANIA_06232 (H(+)-transporting V1 sector ATPase subunit B)
- pmcB (calcium-transporting ATPase pmcB)
- ANIA_04859 (H(+)-exporting P2-type ATPase pmaA)
- ANIA_05743 (calcium-transporting ATPase)
- ANIA_08021 (protein vmaA)
- ANIA_07603 (H(+)-transporting V0 sector ATPase subunit c'')
- ANIA_01211 (H(+)-transporting V1 sector ATPase subunit H)
- ANIA_08022 (uncharacterized protein)
- ANIA_00110 (H(+)-transporting V1 sector ATPase subunit D)
- ANIA_05880 (H(+)-transporting V1 sector ATPase subunit F)
- ANIA_03088 (H(+)-transporting V0 sector ATPase subunit c)
- pmr1 (Ca(2+)/Mn(2+)-transporting P-type ATPase PMR1)
- ANIA_03168 (H(+)-transporting V0 sector ATPase subunit d)
- ANIA_03223 (6-phosphofructo-1-kinase)
- ANIA_04718 (V-type proton ATPase proteolipid subunit)
- pmcA (calcium-transporting ATPase pmcA)
- ANIA_01195 (H(+)-transporting V1 sector ATPase subunit C)
- ANIA_08219 (putative plasma membrane H(+)ATPase)
- pmcC (putative calcium transporting ATPase (Pmc1))
- ANIA_09107 (uncharacterized protein)
- ANIA_05088 (cation-translocating P-type ATPase)
- ANIA_10305 (uncharacterized protein)
- ANIA_05606 (H(+)-transporting V0 sector ATPase subunit a)
- ANIA_00252 (F1F0 ATP synthase subunit gamma)
- ANIA_06127 (uncharacterized protein)
- ANIA_05083 (V-type ATPase subunit a family protein)
- ANIA_00318 (plasma-membrane proton-efflux P-type ATPase)
